# nucleotide-activated protein kinase complex (GO:0031588)

Organism: Homo sapiens
Source: miEAA, GO Annotations indirect mature

microRNAs (316):
hsa-let-7b-5p, hsa-miR-1-3p, hsa-miR-1-5p, hsa-miR-101-3p, hsa-miR-103a-3p, hsa-miR-106a-5p, hsa-miR-106b-5p, hsa-miR-10b-5p, hsa-miR-1206, hsa-miR-122-5p, hsa-miR-1224-3p, hsa-miR-124-3p, hsa-miR-1246, hsa-miR-1250-3p, hsa-miR-125b-5p, hsa-miR-1260a, hsa-miR-1260b, hsa-miR-1267, hsa-miR-1273h-3p, hsa-miR-1273h-5p, hsa-miR-128-3p, hsa-miR-129-1-3p, hsa-miR-129-2-3p, hsa-miR-1292-5p, hsa-miR-1296-5p,
hsa-miR-1298-5p, hsa-miR-1304-3p, hsa-miR-1305, hsa-miR-130a-3p, hsa-miR-130b-3p, hsa-miR-1343-3p, hsa-miR-137-3p, hsa-miR-141-3p, hsa-miR-145-3p, hsa-miR-146a-3p, hsa-miR-148b-3p, hsa-miR-150-5p, hsa-miR-153-5p, hsa-miR-154-3p, hsa-miR-155-5p, hsa-miR-15a-5p, hsa-miR-15b-5p, hsa-miR-16-2-3p, hsa-miR-16-5p, hsa-miR-17-3p, hsa-miR-17-5p, hsa-miR-182-5p, hsa-miR-186-3p, hsa-miR-186-5p, hsa-miR-1915-3p,
hsa-miR-192-5p, hsa-miR-195-3p, hsa-miR-195-5p, hsa-miR-197-3p, hsa-miR-1972, hsa-miR-19a-3p, hsa-miR-19b-3p, hsa-miR-200a-3p, hsa-miR-204-5p, hsa-miR-20a-5p, hsa-miR-20b-5p, hsa-miR-21-5p, hsa-miR-211-5p, hsa-miR-2116-3p, hsa-miR-215-3p, hsa-miR-215-5p, hsa-miR-216b-5p, hsa-miR-218-5p, hsa-miR-2276-5p, hsa-miR-2392, hsa-miR-24-1-5p, hsa-miR-24-2-5p, hsa-miR-25-3p, hsa-miR-26a-5p, hsa-miR-26b-3p,
hsa-miR-26b-5p, hsa-miR-27a-3p, hsa-miR-297, hsa-miR-299-3p, hsa-miR-29b-3p, hsa-miR-29c-3p, hsa-miR-301a-3p, hsa-miR-301a-5p, hsa-miR-301b-3p, hsa-miR-301b-5p, hsa-miR-302c-5p, hsa-miR-3064-3p, hsa-miR-30a-5p, hsa-miR-30b-3p, hsa-miR-30b-5p, hsa-miR-30c-1-3p, hsa-miR-30c-2-3p, hsa-miR-30c-5p, hsa-miR-30d-5p, hsa-miR-30e-5p, hsa-miR-3125, hsa-miR-3148, hsa-miR-3149, hsa-miR-3166, hsa-miR-3173-5p,
hsa-miR-3190-3p, hsa-miR-323a-3p, hsa-miR-324-3p, hsa-miR-33a-5p, hsa-miR-33b-3p, hsa-miR-3605-5p, hsa-miR-3613-5p, hsa-miR-363-5p, hsa-miR-3651, hsa-miR-3658, hsa-miR-3666, hsa-miR-3667-3p, hsa-miR-3668, hsa-miR-367-5p, hsa-miR-3672, hsa-miR-3678-3p, hsa-miR-3688-3p, hsa-miR-3689a-3p, hsa-miR-3689b-3p, hsa-miR-3689c, hsa-miR-3690, hsa-miR-376a-5p, hsa-miR-377-5p, hsa-miR-378g, hsa-miR-382-3p,
hsa-miR-3914, hsa-miR-3916, hsa-miR-3921, hsa-miR-3925-5p, hsa-miR-424-5p, hsa-miR-4251, hsa-miR-4286, hsa-miR-4287, hsa-miR-4295, hsa-miR-4302, hsa-miR-432-5p, hsa-miR-4329, hsa-miR-4421, hsa-miR-4423-5p, hsa-miR-4425, hsa-miR-4437, hsa-miR-4443, hsa-miR-4464, hsa-miR-4469, hsa-miR-4471, hsa-miR-4491, hsa-miR-4496, hsa-miR-450a-1-3p, hsa-miR-451b, hsa-miR-4524a-5p,
hsa-miR-4524b-5p, hsa-miR-454-3p, hsa-miR-4635, hsa-miR-4638-3p, hsa-miR-4650-5p, hsa-miR-4651, hsa-miR-4653-5p, hsa-miR-4657, hsa-miR-4666a-3p, hsa-miR-4667-3p, hsa-miR-4674, hsa-miR-4685-3p, hsa-miR-4687-5p, hsa-miR-4698, hsa-miR-4709-3p, hsa-miR-4713-5p, hsa-miR-4715-3p, hsa-miR-4719, hsa-miR-4720-3p, hsa-miR-4726-3p, hsa-miR-4727-5p, hsa-miR-4729, hsa-miR-4733-3p, hsa-miR-4747-5p, hsa-miR-4748,
hsa-miR-4749-3p, hsa-miR-4760-5p, hsa-miR-4761-5p, hsa-miR-4769-3p, hsa-miR-4771, hsa-miR-4772-3p, hsa-miR-4776-3p, hsa-miR-4781-3p, hsa-miR-4786-5p, hsa-miR-4803, hsa-miR-4804-3p, hsa-miR-483-3p, hsa-miR-487a-3p, hsa-miR-494-3p, hsa-miR-495-5p, hsa-miR-497-5p, hsa-miR-5003-3p, hsa-miR-500a-5p, hsa-miR-503-5p, hsa-miR-5087, hsa-miR-510-3p, hsa-miR-515-3p, hsa-miR-515-5p, hsa-miR-5193, hsa-miR-5196-5p,
hsa-miR-519a-3p, hsa-miR-519b-3p, hsa-miR-519c-3p, hsa-miR-519d-3p, hsa-miR-519e-3p, hsa-miR-519e-5p, hsa-miR-520d-5p, hsa-miR-524-5p, hsa-miR-526b-3p, hsa-miR-526b-5p, hsa-miR-532-3p, hsa-miR-544b, hsa-miR-548az-5p, hsa-miR-548e-5p, hsa-miR-548n, hsa-miR-548t-5p, hsa-miR-552-5p, hsa-miR-556-3p, hsa-miR-561-3p, hsa-miR-567, hsa-miR-5680, hsa-miR-5687, hsa-miR-5696, hsa-miR-5699-3p, hsa-miR-578,
hsa-miR-579-3p, hsa-miR-580-3p, hsa-miR-580-5p, hsa-miR-582-5p, hsa-miR-589-5p, hsa-miR-597-3p, hsa-miR-607, hsa-miR-6077, hsa-miR-608, hsa-miR-6086, hsa-miR-6124, hsa-miR-615-3p, hsa-miR-616-3p, hsa-miR-627-3p, hsa-miR-642a-5p, hsa-miR-646, hsa-miR-6499-3p, hsa-miR-6501-5p, hsa-miR-6504-3p, hsa-miR-6505-5p, hsa-miR-651-3p, hsa-miR-6515-5p, hsa-miR-652-3p, hsa-miR-655-5p, hsa-miR-664b-3p,
hsa-miR-665, hsa-miR-6734-3p, hsa-miR-6742-3p, hsa-miR-6745, hsa-miR-6748-3p, hsa-miR-6749-3p, hsa-miR-675-3p, hsa-miR-6758-5p, hsa-miR-6760-3p, hsa-miR-6761-5p, hsa-miR-6764-5p, hsa-miR-6768-5p, hsa-miR-6769a-3p, hsa-miR-6773-3p, hsa-miR-6777-3p, hsa-miR-6779-3p, hsa-miR-6779-5p, hsa-miR-6780a-3p, hsa-miR-6780a-5p, hsa-miR-6783-3p, hsa-miR-6788-5p, hsa-miR-6799-3p, hsa-miR-6815-3p, hsa-miR-6817-5p, hsa-miR-6833-5p,
hsa-miR-6838-5p, hsa-miR-6840-3p, hsa-miR-6852-5p, hsa-miR-6853-3p, hsa-miR-6856-5p, hsa-miR-6859-5p, hsa-miR-6864-3p, hsa-miR-6867-3p, hsa-miR-6871-5p, hsa-miR-6879-3p, hsa-miR-6887-3p, hsa-miR-6890-3p, hsa-miR-6892-3p, hsa-miR-6894-5p, hsa-miR-7113-3p, hsa-miR-7152-5p, hsa-miR-7154-3p, hsa-miR-7154-5p, hsa-miR-7162-3p, hsa-miR-744-3p, hsa-miR-7515, hsa-miR-765, hsa-miR-766-5p, hsa-miR-769-3p, hsa-miR-769-5p,
hsa-miR-770-5p, hsa-miR-7844-5p, hsa-miR-8059, hsa-miR-8060, hsa-miR-8061, hsa-miR-8063, hsa-miR-8069, hsa-miR-873-5p, hsa-miR-877-3p, hsa-miR-887-5p, hsa-miR-9-5p, hsa-miR-92a-1-5p, hsa-miR-93-5p, hsa-miR-939-3p, hsa-miR-96-5p, hsa-miR-98-5p
